Disease: Behavioral syndrome associated with physiological disturbance and physical factors
Species: Homo sapiens
Database: DisGeNET, all sources
UMLS: C0349251
Class: Mental or Behavioral Dysfunction

Score below 0.1, mostly text-mined (7):
DCTN1 MECP2 CFP RPS19 SCN1A USP9X MAGED1
